# tRNA pseudouridine(38-40) synthase activity

Organism: Canis lupus familiaris
Source: Gene Ontology annotations
Aspect: molecular function
Evidence codes: IEA electronic annotation

Catalysis of the reaction: uridine(38/39/40) in tRNA = pseudouridine(38/39/40) in tRNA. Modifies uridine(38), uridine(39) and/or uridine(40) in tRNA.

Genes annotated directly (2):
- PUSL1 (pseudouridine synthase like 1): enables, IEA
- PUS1 (pseudouridine synthase 1): enables, IEA

Identifier: GO:0160147
Synonyms: PSUI activity; tRNA pseudouridylate synthase
Parent terms: is a tRNA pseudouridine synthase activity
